HOXD13 (Homo sapiens): relations recorded in curated interaction databases

HOXD13 interacts with A4GNT (BioGRID) [PMID 26186194]; ANAPC10 (BioGRID) [PMID 27097363]; ANAPC4 (BioGRID) [PMID 27097363]; ATRX (BioGRID) [PMID 34780483]; CARD8 (BioGRID) [PMID 26186194]; CDC20 (BioGRID) [PMID 27097363]; CDC27 (BioGRID) [PMID 27097363]; CFAP184 (BioGRID) [PMID 33961781]; CFTR (IntAct) [PMID 36012204]; CIC (BioGRID) [PMID 29844126]; COIL (BioGRID) [PMID 34079125]; CREB1 (IntAct/BioGRID) [PMID 25609649]; CREBBP (BioGRID) [PMID 11585930]; DGCR2 (BioGRID) [PMID 33961781]; EEF1D (BioGRID) [PMID 33961781]; F9 (IntAct/BioGRID) [PMID 28514442, 33961781]; FCN3 (BioGRID) [PMID 33961781]; FOS (IntAct/BioGRID) [PMID 25609649]; FOXA1 (IntAct/BioGRID) [PMID 25609649]; FOXA2 (IntAct/BioGRID) [PMID 25609649]; FOXA3 (IntAct/BioGRID) [PMID 25609649]; FOXB1 (IntAct/BioGRID) [PMID 25609649]; FOXC1 (IntAct/BioGRID) [PMID 25609649]; FOXC2 (IntAct/BioGRID) [PMID 25609649]; FOXD3 (BioGRID) [PMID 25609649].
HOXD13 interacts with FOXE1 (IntAct/BioGRID) [PMID 25609649]; FOXF1 (IntAct/BioGRID) [PMID 25609649]; FOXG1 (BioGRID) [PMID 25609649]; FOXI2 (IntAct/BioGRID) [PMID 25609649]; FOXJ2 (IntAct/BioGRID) [PMID 25609649]; FOXK2 (BioGRID) [PMID 25609649]; FOXN1 (IntAct/BioGRID) [PMID 25609649]; FOXO1 (BioGRID) [PMID 25609649]; FOXP1 (BioGRID) [PMID 25609649]; FOXP3 (BioGRID) [PMID 25609649]; FOXQ1 (IntAct/BioGRID) [PMID 25609649]; FOXR1 (BioGRID) [PMID 25609649]; FOXS1 (BioGRID) [PMID 25609649]; FZR1 (BioGRID) [PMID 27097363]; GPR55 (BioGRID) [PMID 26186194, 33961781]; GUSBP5 (BioGRID) [PMID 33961781]; H3-3A (BioGRID) [PMID 36089195]; H3-3B (BioGRID) [PMID 36089195]; H3C1 (BioGRID) [PMID 36089195]; H3C10 (BioGRID) [PMID 36089195]; H3C11 (BioGRID) [PMID 36089195]; H3C12 (BioGRID) [PMID 36089195]; H3C2 (BioGRID) [PMID 36089195]; H3C3 (BioGRID) [PMID 36089195]; H3C4 (BioGRID) [PMID 36089195].
HOXD13 interacts with H3C6 (BioGRID) [PMID 36089195]; H3C7 (BioGRID) [PMID 36089195]; H3C8 (BioGRID) [PMID 36089195]; HAND2 (BioGRID) [PMID 20386744]; HERC2 (BioGRID) [PMID 26186194]; HLA-DPA1 (BioGRID) [PMID 26186194]; IGSF21 (BioGRID) [PMID 33961781]; IL13RA2 (IntAct/BioGRID) [PMID 28514442, 33961781]; IQCN (BioGRID) [PMID 33961781]; IRGM (BioGRID) [PMID 33961781]; JUN (IntAct/BioGRID) [PMID 25609649]; KCNE3 (BioGRID) [PMID 33961781]; KLK15 (BioGRID) [PMID 26186194]; L3MBTL1 (BioGRID) [PMID 33961781]; LY6G5B (BioGRID) [PMID 33961781]; MEIS1 (HPRD) [PMID 15617687]; MGARP (BioGRID) [PMID 33961781]; NAA15 (BioGRID) [PMID 33961781]; NFATC1 (BioGRID) [PMID 25609649]; NPAS3 (BioGRID) [PMID 33961781]; PAX5 (BioGRID) [PMID 25609649]; PLAUR (BioGRID) [PMID 26186194, 33961781]; POU6F2 (BioGRID) [PMID 33961781]; PTH2R (BioGRID) [PMID 33961781]; RABGAP1L (BioGRID) [PMID 33961781].
HOXD13 interacts with RAE1 (BioGRID) [PMID 27097363]; RBPJ (IntAct/BioGRID) [PMID 25609649]; RPS16 (BioGRID) [PMID 35271311]; SLC2A12 (IntAct/BioGRID) [PMID 28514442, 33961781]; SMAD1 (HPRD) [PMID 16087734]; SMAD2 (HPRD) [PMID 16087734]; SMAD5 (HPRD) [PMID 16087734]; SOX7 (IntAct) [PMID 35016035]; TAS1R3 (BioGRID) [PMID 33961781]; TEAD2 (BioGRID) [PMID 25609649]; THSD4 (BioGRID) [PMID 33961781]; TIPARP (BioGRID) [PMID 35439318]; TLK2 (IntAct) [PMID 33323470]; TNFSF14 (BioGRID) [PMID 33961781]; USP44 (BioGRID) [PMID 32076268]; ZNF330 (BioGRID) [PMID 34079125].